Disease: developmental and epileptic encephalopathy 54
Species: Homo sapiens
Database: Alliance of Genome Resources disease annotations
Description: A developmental and epileptic encephalopathy characterized by delayed psychomotor development, early-onset refractory seizures, and severe intellectual disability that has material basis in heterozygous mutation in the HNRNPU gene on chromosome 1q44.
Identifier: DOID:0080418
Synonyms: DEE54; early infantile epileptic encephalopathy 54; EIEE54
Parent terms: is a early infantile epileptic encephalopathy; is a autosomal dominant disease; is a developmental and epileptic encephalopathy
Evidence codes: IAGP association of genotype and phenotype; IEA electronic annotation

Associated genes (1):
- HNRNPU (heterogeneous nuclear ribonucleoprotein U): implicated, IAGP | implicated via orthology, IEA based on Hnrnpu (Mmu)
